Organism: Homo sapiens
Source: Enrichr library Jensen COMPARTMENTS
Set type: proteins located in a subcellular compartment
Resource: http://compartments.jensenlab.org/

Genes (13):
EXOSC9 EXOSC5 EXOSC6 DIS3L EXOSC10 EXOSC4 EXOSC3 C1D DIS3 EXOSC7 EXOSC2 DIS3L2 EXOSC8

Gene set: Nuclear exosome (RNase complex)
